# PLG

Organism: Homo sapiens
Source: Harmonizome dataset Pathway Commons Protein-Protein Interactions
Set type: interacting protein
Association: protein-protein associations from low-throughput or high-throughput protein-protein interaction data
Measurement: association by data aggregation

plasminogen. The protein encoded by this gene is a secreted blood zymogen that is activated by proteolysis and converted to plasmin and angiostatin. Plasmin dissolves fibrin in blood clots and is an important protease in many other cellular processes while angiostatin inhibits angiogenesis. Defects in this gene are likely a cause of thrombophilia and ligneous conjunctivitis. Two transcript variants encoding different isoforms have been found for this gene.[provided by RefSeq, Dec 2009] (NCBI Entrez Gene Database, 5340)

Genes (183):
FN1, CTR9, DNA2, PROS1, PRNP, PLAUR, ENO1, F10, MMP13, MMP1, C9, TEK, CPB2, ITGB2, RBBP6, SERPINB13, SAA4, IGF2, UNC79, HSPD1, APOA4, COL6A6, LAMA1, HSPG2, KRT1,
C7, CKAP2, PDGFD, OPTN, CXCL2, THBS1, APOC3, VTN, CP, IGFBP3, RUVBL1, AMBP, IGHA1, ORM2, SPTLC2, C1R, CDH1, EP300, IGFALS, SMAD3, KNG1, IGLC1, C4BPB, DUOX1, FGB,
TRIM33, PCOLCE, KRT14, CACNA1D, A2M, MMP9, F2RL1, CACNA2D2, SERPIND1, CDCP1, IGLL5, PARD3, KIAA0753, HP, ANGPT1, APOA1, SERPING1, APOC2, RNF2, KRT9, SERPINB6, PLGRKT, SHBG, HMGB1, FGA,
LBP, MMP8, ASPM, SERTAD3, A1BG, C1S, SUZ12, SERPINI1, ITIH4, APOE, PNMA1, LAMA5, HSPB1, ANXA2, SERPINF2, CYFIP2, LUM, LAMA3, ALB, CHMP4C, APCS, TFPI2, PLAU, APOH, ITIH2,
HRG, KLK3, LAMC2, HNF1A, APOC1, LAMB3, ACTG1, PON1, PDGFC, IGLC2, SPEF2, TIAM1, SAA2, AHSG, SPARC, UBE2L3, SERPINC1, ITGAM, TGFB1, MAPK14, TTR, CHGA, CACNB3, F2, PAPPA,
GDF10, BDNF, HPR, ITIH1, PLAT, MMP3, CACNB2, RAP2A, GC, F3, S100A10, GTPBP3, GNAI2, AMOT, KIRREL1, TGM4, C3, KLC1, MEP1A, ATP5F1B, GNAI1, CLU, F2R, QTRT2, EPYC,
SERPINA1, HSPA1B, C4A, SERPINE1, APOA2, MMP7, KRT10, MMP12, MTREX, YTHDC1, SDC4, TF, IGHG2, CFH, CD5L, PRSS3, ACTB, IGF1, CFB, SMAD4, FGG, PRDX4, PON3, GCC2, MMP10,
C6, TBC1D19, CLEC3B, APOM, C4BPA, NGF, CACNA1C, ANGPT4

Link: http://www.ncbi.nlm.nih.gov/gene/5340
